intracellular cholesterol transport
Drosophila melanogaster, Gene Ontology annotations

The directed movement of cholesterol, cholest-5-en-3-beta-ol, within cells.

Identifier: GO:0032367
Parent terms: is a cholesterol transport; is a intracellular sterol transport
Aspect: biological process
Evidence codes: IEA electronic annotation; ISS sequence or structural similarity

Genes annotated directly (2):
- Npc1a (Niemann-Pick type C-1a): involved in, ISS
- Npc2a (Niemann-Pick type C-2a): involved in, IEA; ISS

Genes annotated directly: involved in, IEA (6):
- Npc2c (Niemann-Pick type C-2c)
- Npc2g (Niemann-Pick type C-2g)
- Npc2b (Niemann-Pick type C-2b)
- Npc2f (Niemann-Pick type C-2f)
- Npc2h (Niemann-Pick type C-2h)
- Npc2d (Niemann-Pick type C-2d)
